# VCP-NPL4-UFD1 AAA ATPase complex

Organism: Candida albicans SC5314
Source: Gene Ontology annotations
Aspect: cellular component
Evidence codes: IBA biological aspect of ancestor

A multiprotein ATPase complex required for the efficient dislocation of ER-lumenal degradation substrates, and their subsequent proteolysis by the proteasome. In budding yeast, this complex includes Cdc48p, Npl4p and Ufd1p proteins. In mammals, this complex includes a hexamer of VCP/p97 (a cytosolic ATPase) and trimers of each of its cofactors UFD1L and NPL4 (NPLOC4) (e.g. a 6:3:3 stoichiometry).

Genes annotated directly (2):
- CDC48 (AAA family ATPase): part of, IBA
- ECS3: part of, IBA

Identifier: GO:0034098
Synonyms: p97-Ufd1-Npl4 complex
Parent terms: is a membrane protein complex; is a endoplasmic reticulum protein-containing complex; part of endoplasmic reticulum membrane
